Organism: Mus musculus
Source: miEAA, GO Annotations indirect mature

microRNAs (2):
- mmu-miR-743a-3p
- mmu-miR-743b-3p

microRNA set: female meiosis chromosome separation (GO:0051309)
